# pericentriolar material

Organism: Homo sapiens
Source: Gene Ontology annotations
Aspect: cellular component
Evidence codes: IBA biological aspect of ancestor; IDA direct assay; IEA electronic annotation; ISS sequence or structural similarity; TAS traceable author statement

A network of small fibers that surrounds the centrioles in cells; contains the microtubule nucleating activity of the centrosome.

Genes annotated directly (19):
- BBS4 (Bardet-Biedl syndrome 4): located in, IDA PMID:15107855
- BBS9 (Bardet-Biedl syndrome 9): located in, IDA PMID:22139371
- CDK5RAP2 (CDK5 regulatory subunit associated protein 2): is active in, IBA | located in, IDA PMID:17959831
- CEP152 (centrosomal protein 152): located in, IDA PMID:26337392
- CEP192 (centrosomal protein 192): is active in, IBA | located in, IEA
- CEP85 (centrosomal protein 85): located in, IDA PMID:26220856
- CEP85L (centrosomal protein 85L): located in, IDA PMID:32097630
- DYNC2I1 (dynein 2 intermediate chain 1): is active in, IBA | located in, IDA PMID:25205765
- DYRK3 (dual specificity tyrosine phosphorylation regulated kinase 3): located in, IDA PMID:29973724
- HOOK3 (hook microtubule tethering protein 3): located in, ISS; IEA
- KANSL1 (KAT8 regulatory NSL complex subunit 1): located in, IDA PMID:26243146
- LCK (LCK proto-oncogene, Src family tyrosine kinase): located in, IDA PMID:7513706
- NEK1 (NIMA related kinase 1): located in, IDA PMID:21211617
- NIN (ninein): is active in, IBA | located in, IDA PMID:8834802
- PCM1 (pericentriolar material 1): located in, TAS PMID:8120099; ISS; IEA
- RABL2B (RAB, member of RAS oncogene family like 2B): located in, IDA PMID:28625565
- TNKS (tankyrase): located in, TAS PMID:11454873; IEA
- TNKS2 (tankyrase 2): located in, IDA PMID:11454873; IEA
- TUBE1 (tubulin epsilon 1): located in, TAS PMID:10620804

Genes annotated directly: located in, IEA (5):
- TUBG2 (tubulin gamma 2)
- TUBG1 (tubulin gamma 1)
- TCP1 (t-complex 1)
- NEDD1 (NEDD1 gamma-tubulin ring complex targeting factor)
- RAC1 (Rac family small GTPase 1)

Identifier: GO:0000242
Parent terms: is a cellular anatomical structure; part of centrosome
